GO term: negative regulation of mitochondrial membrane permeability
Species: Homo sapiens
Database: Gene Ontology annotations
Description: Any process that decreases the frequency, rate or extent of the passage or uptake of molecules by the mitochondrial membrane.
Identifier: GO:0035795
Synonyms: negative regulation of transport across mitochondrial membrane
Parent terms: is a regulation of mitochondrial membrane permeability; is a negative regulation of membrane permeability
Child terms with annotated genes: negative regulation of mitochondrial outer membrane permeabilization involved in apoptotic signaling pathway (10); negative regulation of mitochondrial membrane permeability involved in apoptotic process (5)
Aspect: biological process
Evidence codes: IDA direct assay

Genes annotated directly (1):
- ARHGAP11B (Rho GTPase activating protein 11B): involved in, IDA PMID:31883789

Further genes annotated to more specific terms (14):
BAK1, FZD9, SLC35F6, BNIP3, NOL3, MTRNR2L5, BCL2L1, MPV17L, MIR17, TMEM14A, ACAA2, SLC25A5, BOK, HSPA1A
